# Hydrocephalus Ex-Vacuo

Organism: Homo sapiens
Source: DisGeNET, all sources
Class: Disease or Syndrome

Score 0.3 or more (7):
- CCND2 (cyclin D2)
- THAS (thoracoabdominal syndrome)
- SIN3A (SIN3 transcription regulator family member A)
- HYDIN (HYDIN axonemal central pair apparatus protein)
- IFT122 (intraflagellar transport 122)
- CCDC88C (coiled-coil and HOOK domain protein 88C)
- CRPPA (CDP-L-ribitol pyrophosphorylase A)

UMLS: C0270720
